microRNA set: TEAD4
Species: Homo sapiens
Database: miEAA, miRTarBase mature

microRNAs (3):
- hsa-miR-181a-5p
- hsa-miR-512-5p
- hsa-miR-98-5p
